# catenin complex

Organism: Mus musculus
Source: Gene Ontology annotations
Aspect: cellular component
Evidence codes: IBA biological aspect of ancestor; IDA direct assay; IEA electronic annotation; IMP mutant phenotype; ISO sequence orthology; ISS sequence or structural similarity

Complex of peripheral cytoplasmic proteins (alpha-, beta- and gamma-catenin) that interact with the cytoplasmic region of uvomorulin/E-cadherin to connect it to the actin cytoskeleton.

Genes annotated directly (8):
- Cdh2 (cadherin 2): part of, IBA; IEA; ISO
- Apc (APC, WNT signaling pathway regulator): part of, IBA; ISO
- Ctnnb1 (catenin beta 1): part of, IMP PMID:11121423; IDA PMID:8853988; ISS; IBA; 2 more
- Ctnnd1 (catenin delta 1): part of, ISO
- Apc2 (APC regulator of WNT signaling pathway 2): part of, ISO; IBA
- Ctnna1 (catenin alpha 1): part of, IBA; IEA; ISO
- Cdh1 (cadherin 1): part of, IMP PMID:11121423; IDA PMID:8853988; IBA; ISO
- Jup (junction plakoglobin): part of, IDA PMID:8853988; IBA; IEA; ISO

Genes annotated directly: part of, IBA (24):
Cdh10, Cdh11, Cdh12, Cdh13, Cdh15, Cdh17, Cdh18, Cdh19, Cdh20, Cdh22, Cdh23, Cdh24, Cdh26, Cdh3, Cdh4, Cdh5, Cdh6, Cdh7, Cdh8, Cdh9, Cdhr18, Ctnna2, Dchs1, Vinac1

Identifier: GO:0016342
Parent terms: is a plasma membrane protein complex; part of extrinsic component of plasma membrane
